GATA3 (GATA binding protein 3) (part 2 of 9)
Homo sapiens, GTRD 20.06

Method: at least one ChIP-seq meta-cluster of the factor in the promoter, -1000 to +100 bp from the transcription start site

Bound genes, continued:
EPC1, CEACAM19, MTARC1, ZCWPW1, MAP4K2, AC093152.1, FZR1, XKR5, ENSG00000257847, RN7SL863P, ENSG00000224786, LOC124904478, ENSG00000254279, ENSG00000283108, SPRR1B, SLC4A5, SNORD104, GGT1, PRPF3, TTC31, ENSG00000275406, ZBTB20-AS4, ICAM4-AS1, AC008608.2, GAREM1,
NEK4, ENSG00000283623, MDS2, RNU6-672P, NAMPT-AS1, GRM2, AC093788.1, HAND1, SNORA13, HSD17B8, SHOC2, ENSG00000258569, AL731533.1, IGFL4, ENSG00000261410, MT-TP, TMPRSS3, PCNX3, NCBP2L, AC099681.2, ENSG00000214189, NANS, FER1L6-AS2, SLCO3A1, ZIC1,
TCL1A, RFC4, LSM2, RNU1-5P, AC015936.2, MAP3K2, SBNO1-AS1, ATP2A3, GPBP1, ENSG00000220831, ST8SIA4, XKR9, AP001432.1, ENSG00000270495, MAPK15, LAMA2, MAPT, GPATCH3, SEPTIN7, TRIM14, GNL2, SYTL1, RAB1B, BFSP2-AS1, SH2D4B,
LOC101928417, BLOC1S2, SMIM45, TRAJ25, MED25, MIR4692, C11orf87, NOM1, ARHGAP45, OGDHL, EDN2, AGL, BTN3A1, ENSG00000265118, ENSG00000268750, ENSG00000233143, MIR664A, PLD3, AC005746.2, RNA5-8SP7, FAM89B, CIAO2A, ENSG00000199906, ENSG00000244273, ABCA2,
KDM4A, GNAI3, YIPF2, RNU4-75P, PHRF1, GBP3, NUDT5, DOCK7, DLL4, NBPF3, PCDH15, LINC01399, FGD3, ING2, ENSG00000251508, COX15, RPL7P35, ENSG00000276302, RECQL5, RFXAP, ALG10B, GUF1, H3P42, DYM-AS1, TAMM41,
GSDME, ENSG00000206828, VWA3A, MRPS15, CFAP210, LRP3, AC002480.4, MYO15A, PPRC1, AL513321.2, AL008721.2, GOLM2, MIR142HG, POLR1E, EP400, AL512288.1, AC015911.2, DNMBP, TMEM109-DT, AP001628.1, GOLPH3, AMPD3, STK32A, FGF20, PRR15,
SGO2, ELAPOR2, AL050327.1, ZBTB11, MIR554, H3P18, LRRN1, TPI1P2, CEND1, OR6F1, CCNDBP1, AK5, RNF5, TSPAN8, WFDC2, USP13, LRRC31, AC115102.1, RN7SKP56, CDC42BPA, CD93, AC125603.1, LRP1B, ARL14EPL, ENSG00000276609,
NEDD4, ENSG00000279137, MIR100HG, RN7SKP299, HPSE, MRPL48, LINC01426, RBM41, CYCSP52, CYP4F12, ENSG00000234352, ACTR10, LINC02509, TMEM117, ENSG00000248127, ST7-AS2, ENSG00000268889, ENSG00000255145, PLXNA4, HLA-L, LIMS1-AS1, MIR449C, CEP170, ENSG00000255899, GPR83,
ZNF295-AS1, ENSG00000249738, ENSG00000283023, RNU6-1137P, ENSG00000205534, DXO, ENSG00000221031, ENSG00000277746, RNF227, LRRC70, GRK5, FTH1, ENSG00000261190, HACD3, AC092634.4, LOC124900212, GORASP2, AC007663.4, AC147067.1, ANAPC11, BTBD10, PHOX2B, NMNAT2, LL0XNC01-250H12.3, ABCG4,
AMZ2P1, ITM2A, AC104794.2, RTEL1-TNFRSF6B, CLIC5, FOXJ2, SCTR-AS1, MTHFD1, RPL8P4, RNF166, DMTF1, ENSG00000231160, TBKBP1, LOC124902623, FSIP2, ENSG00000275011, RPS15, PRKD3, ENSG00000278891, PARD6B, PGS1, IGHV3-64, GZMH, ENSG00000271889, ENSG00000255232,
AC067930.1, RASSF5, SEC63, LIX1, SNIP1, GPC5, CEP20, KLK11, GLRX5, CHD1L, SGPL1, LIAS, R3HCC1L, RIOK1, MRPL34, PPP1R3C, ENSG00000217372, DLGAP4-AS1, SENP8, NRK, LINC01730, LPGAT1, LOC105370792, LOC124900375, TCAF1,
INPP1, HPGD, CDKN3, PBX2, CKB, SLC39A13, WDTC1, GOLT1A, AC107926.1, ZNF630, ENSG00000230026, MIR548AG2, LCDR, FAM110B, AC087292.1, DAP-DT, AC004801.5, VANGL1, ENSG00000225745, AL136361.1, RAB20, TRBV7-2, MYZAP, LOC101928008, SPTBN4,
MIR4644, ENSG00000272721, CTSC, AK2, ENSG00000219993, AC084116.2, RNU7-133P, TTC1, KPNA2, OLMALINC, GFM1, ZNF460, RPL23AP94, TMEM97P1, TPM3, DECR1, PAQR9-AS1, BNIP3P47, ENSG00000253917, ANKRD36C, ENSG00000232855, PPP1CB, SLC20A2, RNA5SP97, TTC7B,
CBX6, NSMCE4A, LINC03014, ENSG00000241990, ENSG00000271631, LYPD1, NHLRC3, FAM219A, UQCC1, ENSG00000250129, AC016722.3, REEP6, LSM8, NDUFS3, NACA2, CLMN, TRAV36DV7, TBC1D5, LINC02363, ENSG00000259917, RBM19, DGKD, CCDC136, ENSG00000254906, ARL2-SNX15,
DNAJB2, CTBP2, AC010487.3, GHDC, FASLG, FUBP3, KLHDC7A, ENSG00000235944, ENSG00000229947, MISP3, BCOR, TTK, TRIM5, CLN8, FARP1-AS1, ZNF230, ARHGAP30, UTP18, COL4A5, AC027449.1, ZNF74, ENSG00000283299, NAGLU, PRRG4, ENSG00000228667,
PAPOLA, ATG101, ENSG00000280362, AC012557.1, PHLPP2, DCP1B, RNU6-482P, DCTN1, CXCR3, MIR6811, DDX50, GACAT2, MIR3190, RPL35AP, C8orf44, TMED3, MTUS1-DT, SNRPB2, AC025423.1, ZNF548, ZNF474-AS1, LIPC-AS1, RPL31P43, SLC27A2, ENSG00000248693,
MYEF2, TTC27, UBE2E3, PSG6, ENSG00000234871, CRCT1, CTNS, CCDC12, PPP1CC, SNCA, ENSG00000219682, TRIM69, ATG14, RNA5SP283, SPEF2, ARID4B, KLHL17, ZNF641, ARMCX5, RANBP3-DT, ACVR1, IGKV2-36, UPF3B, ENSG00000233491, PPAN,
KCNK17, ENSG00000215464, AC026780.2, GNAO1, RN7SL521P, PRR16, MED18, AL355472.3, POLK, LINC01750, FAAP100, OSGEP, TENT5C, ENSG00000262140, REXO2, GLI1, ALG1L1P, ISY1, PCNX2, SCML2, ENSG00000266501, LINC02944, AKR7A2, AC112721.2, AC011468.3,
UGCG, LINC02753, AMH, ZNF552, GPANK1, YBX2, LACTB, PRKCG, DYNLL2-DT, ANKRD42-DT, ENSG00000244479, PRMT7, ZNF672, RELCH, COPA, PDCD11, ENSG00000267858, ADAMTS4, RN7SL127P, ENSG00000216324, ENSG00000217539, PLCD4, CENPF, AL137856.1, ESYT1,
LOC124901860, ENSG00000260282, FEM1A, FHDC1, SCAND3-AS1, NAPSA, MIR4515, OXR1, VN1R28P, PDE1A, ENSG00000263748, ENSG00000236008, RNASEH2C, SGCZ, ENSG00000180071, AL158847.1, DDX31, AL121759.1, ENSG00000279753, ENSG00000267239, PMS2CL, MIR7851, TNS2, PRR5L, SNRPF,
SERPIND1, ENSG00000278962, TBC1D22A, AC073263.2, PLCB4, GPR158, PABIR2, CENPN, ENSG00000242198, C11orf24, RPS20P31, LOC93429, ENSG00000233483, AATBC, HSPB3, PRPF38B, MX1, PKDCC, NPAS1, RMDN1, TUBG1, CFAP276, CLDND1, ZC3HAV1L, SLC28A2-AS1,
WFDC21P, LINC02945, MIR548S, TERF2, ENSG00000259609, SPRY1, TNS2-AS1, NFKBIL1, SEMA3A, H3C12, CACHD1, PLD6, SPINK2, PIGZ, SPATC1L, SYP, MRPL55, GPX4, BMP7, LINC00665, CLMP, AC000035.1, ZNF281, ENSG00000257985, TAMALIN,
ENSG00000225969, ALAS1, CNGA3, ABRAXAS2, ENSG00000270607, MIR4251, LOC105372738, NAA35, MELK, TPT1, RIN3, UBALD1, KCTD15, ZNF646, ZNF674, AC008622.2, CSNK2A1, EPHA7, LOC105371006, GIPC2, MPI, MIR3155A, PGPEP1, GNB2, IKZF2,
GLRX, ENSG00000226580, ZNF16, SMUG1-AS1, CNNM4, TAOK2, TSNARE1, CDC20B, SMC4, GDF11, RNU6-494P, FYTTD1, RNF186, CYB5D2, PANX1, HEMK2, RNA5SP82, DPY19L4, RAD17, LOC107983981, HSFX3, DOK2, LNCMB1, EMP2, ENSG00000211676,
CEP83-DT, SLC25A21, ANAPC4, CLDN22, ENSG00000251844, ENSG00000235128, METTL25, DEPDC5, SNORA48, LIMD1, ULBP1, AC080075.1, ENSG00000267416, ENSG00000234690, ENSG00000279382, LOC105372295, ARAP2-AS1, C5, ENSG00000225067, PPT2, PDK3, SAMTOR, SGCE, AC006511.4, ENSG00000280022,
PCGF1, MTMR11, MTX1, ENSG00000267140, ABI1, EEF1E1, STIL, BORCS7, H2BC9, ENSG00000233405, FZD5, RNU4-1, CYP2R1, STRN3, ZBTB22, PDK4, AC005785.1, MIR1302-4, MIR1251, MRPS35, ENSG00000267383, DIMT1P1, ELK3, MIR1249, RPL29P2,
PTRHD1, SPCS3, ATP6V1E2, ADAM8, C1QBP, AC007347.1, ENSG00000271269, TRPV2, TP63, ENSG00000260352, NIT1, NR2F6, LINC01703, ENSG00000277288, SIGMAR1, MIR4453HG, ENSG00000234663, ABLIM1, RNU6-174P, CYP27B1, TRAJ30, BPIFB4, LINC00467, HNRNPDL, ENSG00000251453,
CEP68, TTC36-AS1, ROGDI, CEP164, NAV3, GPR156, ENSG00000268758, TOB1, ENSG00000228289, EXD2, ALOX15, SOX1, OSBP2, TSPOAP1, ZNF217, PSME1, OTUD1, KLHDC9, RN7SKP253, RTP3, ATP2B1, DNAJC27-AS1, HLX-AS1, AC026780.1, RTKN2,
ZNF805, ENSG00000230849, ZBED5-AS1, MIF, LINC00940, ENSG00000257674, RETREG3, MARVELD2, RNU6-1190P, CLPX, LIMK1, AGO1, MATN1, AC015660.2, LOC101929488, CRYBG3, ENSG00000237460, APBA3, SUZ12, ENSG00000214106, AP001341.1, ZNF277, CUTA, NTPCR, ASAP2,
XNDC1N, RUBCNL, VGF, NIP7, SIN3A, ENSG00000188002, MRPL45, SDE2, ENSG00000279235, ULK2, NSMCE1, CFD, LOC124900270, RNY1, BSG, AL022318.1, CTNNBIP1, AJ009632.2, LINC01925, PARD6A, AGTPBP1, YPEL4, ENSG00000269721, GTF3C2-AS2, ENSG00000227141,
TSPEAR-AS1, ZNF521, ULK3, RGPD8, RN7SL23P, TRIM59-IFT80, ILF3, LOC101927253, AKAP3, SETD1B, NEK7, MIR3913-1, CHAC1, ENSG00000242262, ENSG00000274605, IFNGR2, KATNIP, ENSG00000230570, AC103739.1, CWC15, MKRN3, U91328.2, FPGT-TNNI3K, UBN2, AC004542.1,
ESF1, ENSG00000258224, SPINK5, POU6F1, ENSG00000270275, PSME2P3, AC007114.2, NUTM2A-AS1, GINS3, HNRNPF, KRT18, AC007938.3, LGALS9, TTLL13, GRSF1, SNORA31, TRGJP, SMIM29-AS1, SAMD15, GLIS2-AS1, CDKL5, GNL3, AL139286.2, AC007349.2, MIR4757,
ENSG00000258284, SNX16, DAPP1, SMAP2, ENSG00000229668, ENSG00000248587, TMEM216, AP1G2, C19orf48P, PEX1, EIF2B3, AFAP1, CNKSR3, GLG1, RRP1, TMEM187, GEMIN7, PYURF, SNRPF-DT, SAXO6, TGM7, ENSG00000220446, ENSG00000231799, ENSG00000272989, AC004471.1,
AC011466.1, PLAAT5, PPP2R5B, FAM222B, C10orf95-AS1, CBX2, MIS18BP1, CCR7, FREY1, ACOX1, COL5A1, RPL18P10, TRBV8-1, SNORD14D, CEACAMP7, DYNC2LI1, ARPC2, PCSK7, LINC02817, CENPC, CHCHD4, MATCAP1, MACROD2, NFS1, CCHCR1,
ENSG00000280987, LOC101927164, ARHGAP24, ANP32E, AC108751.4, PIK3C3, UBE2L6, IGHMBP2, OR10T1P, ENSG00000261423, DDR1, CDR2, SUSD2, FAM234A, SKOR1-AS1, VPS33B, SPATA12, ENSG00000234494, MTERF4, ZNF576, ERCC2, LINC01654, HYCC2, SEC11C, KCNA7,
AC006504.7, TMEM214, PDGFB, EFCAB14, SDR16C5, NARF-AS2, CHML, AC106739.1, CRYBG2, COMMD1, RBM15-AS1, TRPS1-AS1, PLA2G7, MPV17L2, Z93930.2, GAREM2, ANXA1, COTL1, MAP3K12, TXNL1, TRAJ2, ENSG00000243621, NIBAN1, TMOD2, AL139807.1,
ENSG00000233124, ENSG00000231728, FBLN5, IGLV6-57, CFAP251, AVIL, FAM3C, EPHB2, MLF2, LINC03051, KCNN3, ENSG00000224467, ENSG00000125695, AL138760.1, RNF146, CDH26, VIRMA, ENSG00000230053, MAPK14, VIPR1, GPR155, MIR7-3HG, AGAP2-AS1, BOD1L1, DAB2IP,
SIGLEC15, MYPN, PLEKHA6, THOC7, CYB5R5, PLA2G4E-AS1, TXNDC16, ASIC1, TEF, MIR4513, PRCP, SLC38A6, LCORL, ITGB8, SULF2, AL669970.2, RNF138P2, OR10AG1, SULT1C4, LINC02985, ENSG00000278988, ENSG00000262481, PRPF31, USP31, AP003774.1,
KAT14, ENSG00000223595, ARL10, LOC100133102, OTULIN-DT, MIR3925, SNX25, ENSG00000278896, RNU2-41P, NGF-AS1, MASTL, AL445307.1, C11orf71, KAT5, RAB3IP, AC093512.1, AP005137.2, RAP1GAP2, AL121845.4, SUCLG2, TULP1, AL356133.2, CHRM5, ELF2, EIF3EP2,
AC093591.2, LNC-LBCS, XAF1, STAT4-AS1, WAPL, ACO2P1, ENSG00000188460, ENSG00000250257, CDKL2, NBR2, ZMYM5, ALYREF, PTMA, SHKBP1, AL355112.1, HSPA4, MAN2C1, PMS2, RUNDC3A, DSEL, GFRA2, RN7SL144P, ENSG00000257725, ENSG00000272384, MIR6781,
SSNA1, ZNF212, KNOP1, PRKAB2, TMEM210, ENSG00000279862, CAMKK2, AC073508.3, GRK3-AS1, ARHGAP9, NECAB3, FAM124B, NF2, ENSG00000248552, AP1M2, KLRD1, LARP1B, DRAP1, AC007100.1, CBX8, HILPDA-AS1, CSF2, ENSG00000261220, TRAF3IP2, ASF1A,
ITPR3, ENSG00000224235, ENSG00000259322, AP002478.2, ABCF1, SFTA2, CEP57, ARK2N, NKD1, DNHD1, GNAL, EEF1DP5, ENSG00000259452, CCAT2, IRF2BPL, DGCR6L, SIRAL2, SGCD, DAND5, AGO4, GSS, MIR132, ENSG00000237609, ANK2-AS1, TMEM209,
AC092567.1, DEUP1, RSF1, ZNF568, TRAJ23, FAM174A-DT, SENCR, PITPNA, KIAA1328P1, AC015871.4, KANSL1-AS1, LOC93463, MMP16, SUPT5H, NANOS2, RNA5SP243, RNU6-1129P, TRAJ58, ABHD18, COA6-AS1, ENSG00000255014, ITGAE, ENSG00000182057, ENSG00000225082, ENSG00000274594,
XRCC4, CEMIP2, RABGAP1, SREBF2, RNU7-88P, LINC02057, GJD4, CASP8, ENSG00000279337, ENSG00000259054, MS4A3, ZNF253, ZNF792, AC130343.2, CFL1, CTSG, ENSG00000216775, AC093278.2, MYL11, AP1M1, MKI67, OAS3, MIR27A, AL162412.1, ENSG00000228007,
ENSG00000261759, ZNF614, MPHOSPH6, DUX4L33, NDE1, SUMF2, CD244, ENSG00000264345, RNA5SP371, ENSG00000244213, PPAT, AL138762.1, RPL19P8, LYSMD4, RNU7-8P, ENSG00000252139, RAD9B, COQ8A, ZDHHC20P1, Z97653.1, MIR4479, COX4I1, LRRC61, AL590644.1, TIPIN,
NKAPD1, RNA5SP458, ENSG00000228801, SCN3B, RPL12P3, SIX6, EIF4EBP1, DENND11, GPS1, OR52B5P, ENSG00000250634, TMEM26, MAPK6, ENSG00000267519, MAGI1-IT1, CD28, GYPC, UBE2L3, ENSG00000223749, GLYATL1, RBM12, ENSG00000176700, AC084211.1, IPO8, LINC01607,
DRAM1, CYP2W1, VPS37B, PON2, CLDN23, ENSG00000163156, AC128687.2, RPP40, SNTB2, ATP11A, ADRA1B, AL137802.2, SLC38A1, VWA3B, OR4G3P, A1CF, NOX5, ENSG00000233848, PIGO-AS1, ANK1, NRDE2, MAP3K1, ENSG00000261071, ENSG00000280717, EML2-AS1,
ZC3H13, TRBV12-3, ABCG1, MIR5589, AP005482.2, TPM4, MED7, ENSG00000264443, C1orf52, HOXC13-AS, NME4, CSNK1G3, MLXIP, SPI1, ZNF808, MRPL32, ARHGAP11B-DT, CREG1, CYP27A1, FBXO22, IQCF5, CARHSP1-DT, FGGY, VSX1, C2CD5,
WASHC2FP, PCGF6, PHF20, AMT, HELQ, AC068726.1, AC005355.1, FAM66C, APC2, DDIT4-AS1, ENSG00000203321, PATL2, NUCB1, ARHGAP1, ZNF512, LGMN, ST8SIA6-AS1, MIR1915, RRP8, MIR3178, MARCHF3, LINC03084, RPL34P10, HCK, ENSG00000224647,
AC015726.1, PRKACB, RGS16, CTSD, IL4R, ENSG00000213642, LRIG2, RALYL, ANK2, NDUFS7, DEPDC1B, ZNF22-AS1, ENSG00000227873, SHBG, FRMD3, STIMATE-MUSTN1, AC073657.1, PHYHIPL, SNTG2-AS1, KBTBD3, FUT4, GPD2, C1QL4, DNAJC14, LOC105374235,
PRG2, C11orf86, DGKG, CEACAMP9, CSF1R, UBAP2, NASP, RAB40A, STAB2, RN7SL749P, CA4, GLYR1, TAP2, SLC26A8, FOSL2-AS1, PDGFA-DT, ENSG00000282885, CASTOR3P, ENSG00000237672, SYNE3-AS1, LINC00552, AKAP1-DT, PCF11, RNF216, KREMEN2,
ING4, LOC105376805, PPP1R9B, AL133410.1, SAPCD2P2, ENSG00000242849, ABCA10, PTPRH, CDNF, MRPS7, CKAP5, LCA5L, KAT2B, AC087664.1, SNX12, LINC01038, ARHGDIA, HMGB3P22, RPL38, N4BP1, CNNM2, RNU6-886P, MIR548AW, AKAP8L, ENSG00000280303,
IL1RAP, SCGB3A2, CMC1, PLCL1, AC008164.1, P4HA3, CAPN5, ENSG00000255331, ENSG00000279611, F11R, ENSG00000279576, DBIL5P, RP9P, MS4A18, APRT, ARHGEF10L, KRTAP3-1, ENSG00000268186, ELP2, GPATCH2L, HELZ, ZNF475, CSGALNACT1-AS1, ANKRD55, VPS50,
AC090948.1, FOXO3, CRB1, CCDC13, RPL17P7, SMG8, ENSG00000234680, AC079598.1, RHOD, ZMYM4, AC062015.1, BRINP3, ENSG00000137843, TRAV14DV4, LOC100288416, TRPC4, ENSG00000179362, LOC124902477, NAP1L2, DIP2A, PAPSS1, TRBJ1-5, PLOD3, ZNHIT2, LHX6,
CYP3A43, ENSG00000217825, AC245884.8, ENSG00000267744, CCDC88C, AC087749.2, ETV1, LINC00705, FBLN7, AC092140.1, DPRXP2, ZFP3-DT, AKR1C1, AGK-DT, USF3, ATP1A4, CSTA, WWP1, TNIP2, UNC45A, USH2A-AS2, ADGRB3, STARD3, LINC01074, ENSG00000233792,
PCM1, VIPAS39, C19orf12, PATE2, SSC5D, ENSG00000227203, ENSG00000273004, NKAPP1, SCAMP5, C2CD3, PALM2AKAP2, DNAJC28, SMARCAL1, RAB11B-AS1, RNF32-DT, LRCH3, ENSG00000271526, TTC28-AS1, MTRES1, ZNF784, TUBGCP5, TRAPPC6A, ARPP21, ENSG00000225446, HPRT1,
LINC01844, GAA, GOSR1, AMN1-AS1, NKAIN4, LAMP3, DAZAP1, PTPRO, CCDC183, RPS15AP1, DLGAP4, RNU6-232P, MAP3K7, CHIT1, HIPK1, ABHD14A, AKNAD1, PECAM1, LPCAT3, SNX10-AS1, MIR320C1, ACTA2, ZNF227, PEX39, TECTA,
CCDC167, AC127002.2, ENSG00000197254, PRR12, CCDC86, IL36A, DIP2C-AS1, ENSG00000258503, MPZL3, AC010654.1, NUDT19, TNIK, OSTC, SNORD45C, AC007663.3, STARD9, AL359711.2, ABL2, CSGALNACT1, ZFYVE1, PPP4R3A, TTI2, RPL8, SERAC1, ENSG00000253496,
LOC101926907, LAS1L, PES1, ZNF570, MORF4L1, COX7C, SRI, TOMM40, RPGRIP1, PASK, ENSG00000225302, KCNH1, ENSG00000250929, SMIM14, AL157400.3, ENSG00000112541, CABCOCO1, TRIP11, PPP1R13L, LINC02751, SLC7A7, EIF4EBP3, AC092807.3, EFNA5, TRA2A,
SMCO2, MAP2, GPATCH2, BOP1, FLVCR2, TIAL1, SLC36A1, TSTD2, TYW2, CXCL17, PPP4R4, CCDC124, TTYH1, NOL12, EPN2-AS1, TOM1L2, ENSG00000262583, CIMIP5, LINC02273, RNH1, ZNF7, DDX25, AC025280.1, FANCD2, AL513304.1,
IDH1-AS1, WARS1, PAFAH1B3, PSMD5, ACTG1P25, ADPGK, UBE2D3, ENSG00000270839, SLC7A5, ELOA, RUMY1, ENSG00000280277, PNRC1, DYNLL1, ENSG00000236900, PCGF3, PLA2G4B, YEATS4, GAPVD1, MTMR9, ARHGAP5, FAM219B, AC006026.3, AC006994.2, PSTPIP2,
TNRC18, EFHD1, PDXP-DT, AL121929.1, TPST1, SLFN11, ENSG00000253923, HIVEP3, ENSG00000270804, KCTD21-AS1, ENSG00000252190, AL359397.2, IPO9, DHX37, MLIP-IT1, RNU6-1196P, MIGA2, APAF1, ZNF687-AS1, FAM76A, AC109479.3, TMEM147-AS1, ENTPD4, ENSG00000238290, RNU6-709P,
CDC5L, ENSG00000267658, EN2-DT, ENSG00000196741, TOMM22, ENSG00000254027, FN3K, STOX1, AC010745.2, ENSG00000277496, ENSG00000260498, ITPKB, EIF1AX, ENSG00000233695, CGN, TIMELESS, LOC101928940, DHH-AS1, AL121761.1, RAB6A, ENSG00000226644, CHST4, ENSG00000233108, CCDC61, AVPI1,
LOC105372710, AK7, LINC02932, AP5Z1, SNORA17A, SLFN12L, PPAN-P2RY11, ATG4B, RIOK3, TWIST1, RAB14, LOC100288233, BTBD9, PIK3CD, NRM, ZBTB1, RN7SKP11, LMAN2L, GZMK, ERP44, AIFM1P1, FRAS1, ZFP42, DRD2, AC013565.3,
P2RX2, SPNS3, ZNF680, SDC2, GRK3, AP005271.1, POMGNT2, OR9A2, PRP4K, ENSG00000280734, RPL13AP27, PIGN, C2CD2L, HNF4G, ENSG00000248288, SPSB1, PFDN4P1, WDR7-OT1, SAP18, RBM48, ZNF484, SPECC1-DT, YPEL2, LAT2, CCNB3,
ENSG00000275772, PRKG1-AS1, TUBA1C, ATG16L1, AP005131.2, ENSG00000250644, ENSG00000278863, PKNOX2, KCNT2, COPS7B, SLC45A3, ENSG00000279792, S1PR5, AKTIP, BPHL, MZT2B, UBE4B, SNHG8, RNU2-72P, DDX1, LY9, GRM8, CFAP418-AS1, AEN, HSPA2-AS1,
NSUN5, TELO2, TRAPPC4, ENSG00000260774, COQ2, ENSG00000280140, RAB27B, SOX2, TRAJ1, LINC01716, UBXN1, COMMD4, TFIP11-DT, IL17RB, AC092325.1, ENSG00000279086, DUSP6, ENSG00000237936, LINC00463, RHEX, LOC101929698, CCDC171, KRT7, ADRA2C, KIF2A,
AC087239.1, MSS51, MSL3P1, LINC00539, CIDEB, CASP10, ZDHHC8BP, TYRP1, FRMD6, CBFA2T2, CERS3, RPS3A, SEC16A, ZNF606-AS1, COPS6, P2RX5-TAX1BP3, AC074135.1, HEXIM2, ENSG00000225642, MTMR1, RNU6-242P, STXBP2, PINX1, RNU1-55P, PDE4B,
TENM4-AS1, SULT1A2, ENSG00000259687, USP3, LINC01194, MIR3677, PRPSAP2, ENSG00000282975, TSC22D2, H2AC20, MUC20, AC018766.1, TIMM13, HINT3, ENSG00000259595, AQP8, ENSG00000226046, SERPINB6, ENSG00000283253, DNAAF3-AS1, CERKL, ADGRL4, ENSG00000235045, AC135050.5, AC018761.2,
NOX3, SETD2, TMPRSS11E, ENSG00000271680, AC025284.1, LINC02352, ENSG00000224760, ENSG00000258829, ERV3-1, TUBB8P1, AL157414.1, ENSG00000224001, HMGN2, JTB, CLNK, INO80B, DUSP11, MZT1, EPB41L1, FO704657.1, NEPRO-AS1, RESF1, AL450345.1, LOC124906551, LITATS1,
KMO, THUMPD1, ZNF195, AL049812.2, EIF3M, MTND2P7, NIFK-AS1, DHFR, SPX, MSRB1, CAPS2, SLC4A8-AS1, TMEM65, CYMP, ENSG00000141858, PRDM15, ZNF204P, AKIRIN2, CDH10, MOXD1, SLC26A2, AC092920.1, LINC02098, ADAMTS14, ENSG00000235775,
ENSG00000271173, LSM11, TEDC1, Metazoa_SRP, ZFAT, ZC3HAV1, ZCRB1, THNSL1, TACR1-AS1, VTI1A, ARF1, SCGN, ZRSR2, RFESD, AVPR1B-DT, SH3KBP1, TMEM63A, ENSG00000279702, CCDC125, AC116312.1, MIR7973-1, MIR151A, LIX1L-AS1, SEC14L2, MIR4530,
LCN2, ENSG00000272277, SKIC8, CDH2, PGBD1, ENSG00000275981, CTTNBP2NL, SOX6, LINC00330, RCAN2-DT, ENSG00000280388, LINC01587, AKR1B1, ENSG00000259641, HLTF-AS1, TJP1, ENSG00000260037, SPIRE2, HIRA, LLPH-DT, HABP2, ENSG00000228056, AC022784.2, MIEF2, ENSG00000237786,
H1-10, WDR48, CAPN11, TMEM212, AC034195.1, GDA, HAT1, LINGO2, AL592494.2, ZMAT2, MCM7, SERBP1, ORC3, LZTS2, LCP2, TRAM1, PRDX1, GARNL3, KRTAP9-4, ST8SIA3, MIR548I4, VPS11, CRK, PITPNA-AS1, FLRT2-AS1,
DHX32, CKAP2-DT, IMPDH1, ENSG00000243766, ENSG00000254500, SPON2, DNMT3A, ARRB2, RNF2, ENSG00000253590, CNR1, RGS14, DAGLB, AC003101.2, ENSG00000144455, ATG7, MYBL1, LOC105373974, PCDHGA8, AC024575.1, FZD1, IRF2BP1, ENSG00000279056, AK8, BEND6,
ZFP82, TNS3, ZNF225, KRTAP4-9, LOC124906146, PTGER4, RN7SL237P, STAP2, PPP2R1A, EPS15L1, ENSG00000269388, ENSG00000254271, ENSG00000270249, RNU7-26P, DNAJC25, LINC00210, SERTAD3, LBHD1, PGRMC2, AC019209.1, PLSCR1, ENSG00000238287, SAMD9, AC002401.4, TBPL1,
C1orf174, EPB41L5, ASCL4, AC021860.1, CPSF2, MIR31HG, B4GALT5, CELF2, GTF2E1, CMTR2, RAB44, LNPEP, KRT15, PRRC1, AL121890.5, AL133260.2, ENSG00000237436, ENSG00000269519, MRPL2P1, RAC2, ENSG00000248162, AL591719.2, MIR618, ENSG00000237439, PSMD10P3,
SPATA2L, ENSG00000250529, SUOX, IFT43, RUFY4, RNF20, ZNF697, YAE1, NDUFB2-AS1, ENSG00000231251, KATNAL2, PNPLA6, LYPD6B, SP140, IRF2, DNAAF1, H2BC4, LINC03021, ALDH8A1, NPC2, ENSG00000228624, RFX3, ENSG00000229931, GSE1, TIGD1,
WDHD1, LRRC52-AS1, SLC22A3, ADPRS, NOVA1-DT, FIS1, SNORA9, OGFOD3, OTUB2, MTND6P12, AJ009632.1, LGR5, UBE2G2, C14orf119, TMEM141, TARID, RNU6-469P, SCAMP3, ZNF334, AC104435.2, AC018541.1, BANF1, MDK, ITFG2-AS1, CIPC,
TCHHL1, KIAA1549, IGHV3-13, SRSF8, FALEC, YWHAQ, NELFCD, ENSG00000259273, PIK3R5-DT, LYST-AS1, DUSP22, NICOL1, RDUR, PLCZ1, CAPN12, PSMA2, MRM2, GLDN, LOC100506551, MTCO1P51, CPLX1, CCDC33, TOP3A, PPP3R1, KDM2B,
H1-0, KRT9, GLYATL2, AC018442.2, NRXN2, AC007029.1, ENSG00000253633, GATC, POLR3K, UBE2V1P10, NME1-NME2, ENSG00000228293, ENSG00000258568, GRAMD2A, CCDC162P, SNORD114-20, ADCK5, ENSG00000232518, SHLD2, TRAV38-1, QARS1, KLF4, CDIPT, PTPRA, BNC2-AS1,
LMO4, LOC124901528, BCL7B, ARMH3, SH3TC1, ENSG00000261202, LOC124903956, KMT2A, ENSG00000267174, DSTNP2, ITGA3, RGS9, RNU6-899P, ARHGEF40, HNRNPA1P49, AGBL4-IT1, ENSG00000236136, SRGAP3, REST, AL034349.1, MAP4K4, H2AC14, BTBD10P1, FAM169BP, YAF2,
MECR, LINC02579, CFAP46, TRPT1, ARHGEF9, KAT7, GPR137, PLCL2, RBM24, TMEM70, ENSG00000269476, NMD3, ACTR5, IFRD1, DCDC2, FOXRED1, F8, TMEM154, AC023906.3, AGAP1, RIDA, ENSG00000255663, MGMT, ENSG00000231099, SGK3,
AC105393.1, LINC00347, NOTCH1, ENSG00000004866, GGT7, CLNS1A, TMED4, MYSM1, OGN, AL109923.1, PMS1, ENSG00000277718, LAIR1, FOXP4-AS1, AP001363.2, RRAS, ENTR1, ELOVL3, TMEM138, GPT2, MT-TE, LINC01910, ZNF771, ERP27, CDC50A,
BRD9P1, ENSG00000277708, PSMG4, LOC124900316, ENSG00000230428, ENSG00000279708, TNIP3, ENSG00000235021, NMT2, DIS3L, YWHAG, ZFYVE26, GABPB1, INPPL1, AC011509.2, AFG1L, AC036222.1, OR10J6P, ENSG00000261886, SIAH3, IBA57, LOC124904687, ENSG00000235354, FANCE, AP3B1,
LAGE3, GRHL3, BRDT, ARNT, RNF207, CCDC9B, RNA5SP55, F2, MAGI3, ENSG00000263682, ENSG00000226962, AC135371.1, ENSG00000279454, ZSCAN16, MIR548H5, CHM, ENSG00000248515, GMFG, LINC02983, CRYL1, TFE3, ZNF66, DRGX, RPL32P20, H1-5,
ENSG00000230526, TMEM109, SLC35D4, ENSG00000251535, SLC25A23, BANP, BIVM, GOT1-DT, LOC124901990, ALDH1L1, CROCCP3, TRPM6, MAPRE2, LOC100506474, STMND1, SIX4, PPM1F, EGR4, RAD18, AC010273.2, AL110503.1, ENSG00000262420, AL121790.2, AC012506.3, PTCH1,
HMOX2, TBC1D3P1-DHX40P1, C1R, ENSG00000254892, CEMP1, FASTKD4, ENSG00000257800, MIR4256, DNAL1, ATP5PO, LINC01227, SNCAIP-AS3, GRB7, PRSS22, AC073283.2, BCAR4, AL592114.3, MYO10, ENSG00000268015, RNA5SP440, LINC03015, STX16, ENSG00000278382, MTMR2, RSPO2,
ENSG00000205794, HOXB6, ENSG00000260914, LINC01128, CEP55, MPST, SPTBN5, CDCA3, LMNB2, PSME3IP1, ETS1, VPS4B, LGALS3, LOC124900201, ENSG00000260420, RNA5SP227, FAM216B, SP110, DLG3, ERI2, YDJC, SNORA28, AL360268.1, BNIPL, RPLP1,
RPL7AP83, FKTN, ENSG00000215483, PTPN7, GFOD3P, PSMC5, MID1IP1, ZBTB40, MON1B, AP005432.1, PPM1N, SLC25A46, RNF212, ADHFE1, ENSG00000276991, SP5, LINC02153, HS2ST1, PLEKHH3, LLGL2, BCAP29, ENSG00000234604, VWA8, CD44-DT, PPP1R14B-AS1,
CFAP126, B3GALNT2, RNU7-3P, SLC25A11, BUD23, ENSG00000267764, LMO7, LRFN4, EFNB1, RPL23, STBD1, ENSG00000260057, AL392172.1, ENSG00000259251, ENSG00000272762, RNVU1-27, HERC4, TLN1, ENSG00000228589, LUC7L3, MTND4P8, IFIT5, DRG1, DUSP12, VPS54,
VOPP1, SEMA4A, CAMK2N2, CPM, RPL26L1-AS1, LINC02371, INTS12, OSTM1, ZRANB3, PSMD2, AANAT, PSTK, LINC01504, AC074286.1, SOBP, Z99774.1, SLC22A13, AC020905.1, RAB7A, GRHL1, ENSG00000197099, HACD1, LRFN3, SNAPC3, AP003100.1,
OXSM, H2BC27P, DNA2, ENSG00000235645, ERCC4, NT5M, FKBP14, LOC100420057, ENSG00000250049, TLE1, RASGRF1, ENSG00000249829, MC5R, ENSG00000214869, RASSF3-AS1, CLEC5A, GSK3A, LBX2, MIR4482, RALGAPB, ASAH1, KDM6A, HDAC4-AS1, NIFKP7, PUM2,
TRIM36, ENSG00000237276, AC026785.3, FITM1, RRBP1, ACAD8, COL14A1, MRPS31P5, RGL1, HTT-AS, G2E3-AS1, ADRA1A, MUC6, CFAP69, ACTR2, GIMAP4, CREB5, CORO7, ENSG00000228044, TMEM52, PCDH17, AP002008.1, SEC24A, BOD1, MMS19,
TEX41, ARHGAP31-AS1, RPL24P7, HM13-AS1, DESI1, HM13, AC123788.1, ENSG00000259632, AL139288.1, WDR5B, PIP, PRKAR2B, TTC39C, ZNF316, GNAI2, RHCE, KLHDC10, P4HA2, ARID2, ENSG00000253771, LOC100129589, SH3RF2, TEX264, HROB, NPEPPSP1,
ZNG1B, LOC100419851, CDC42BPG, MAN1C1, ENSG00000245059, LINC01280, ZNF550, SLC29A4, SNORD65C, RAB33B, ENSG00000251685, MAML3, MIR599, DIO2, DLGAP1, RN7SKP114, AP005432.2, GNG2, UIMC1, ENSG00000251638, MIR7153, RPL5P28, ETFBKMT, LEMD3, RPL7AP70,
LOC105372441, AL132796.1, ENSG00000213711, ITGA9, GPM6A, AASDH, BLVRA, LINC02166, RTN2, PPOX, ENSG00000259424, DNAH7, ENSG00000272282, EPHX4, RNU2-51P, CYCSP56, MILR1, TSNAXIP1, C22orf46P, RNU7-55P, PSMB8-AS1, DAPK3, PLEKHG1, RNA5SP74, MICA,
SNORD60, CERT1, EGR2, ENSG00000270441, PRUNE2, RNU6-1108P, ZNF821, MIA2, SHPK, LINC02404, AC010883.1, PDP1, INAFM1, CNOT6, ENSG00000226900, RNF187, RAB33A, LOC100420052, ABCA8, LOC100421465, ENSG00000251396, SDHD, ENSG00000230555, ENSG00000237877, XIRP2,
BCL11A, ZNF24, AC135050.4, PXDC1, ENSG00000248996, AC005280.1, ELOF1, SLC35F6, DNAJB5, ZZZ3, DIABLO, ENSG00000256164, MROH7, LINC02271, AC093865.1, UXT, APOBR, ENSG00000229989, ENSG00000255059, SPAG8, BFAR, SVIP, AL512274.1, TOB1-AS1, RNU6-142P,
AC007527.1, LOC105370047, VPS26C, ENSG00000218173, PRKAB1, RPL21P122, RPS5, GRM4, TAGAP, ENSG00000249679, ACACA, ENSG00000279491, SGSM1, PARP3, AL117332.1, RPL17P39, ENSG00000227775, RAB4B, LINC00320, ENSG00000242314, METTL25B, AC005082.1, NGEF, C8orf48, RNU6-556P,
NUDCD2, ENSG00000232073, ENSG00000259788, ENSG00000255330, IAH1, CYP2B6, BMPER, MT-TQ, CIRSR, PIP5K1A, UBE2D2, ENSG00000278041, MMAB, PLCD1, PLEKHA5, ARHGAP32, RNU6-1214P, AC068492.1, IGFL2, AC009305.1, BSX, TUBA1A, CDR2L, SMNDC1, LENG8,
ENSG00000202360, SMURF1, HDGF, DTWD2, ENSG00000228903, MINDY2, RNA5SP44, LOC124907725, SAMD11, AC104695.3, ENSG00000204055, MYOM3, ENSG00000217566, ABHD17C, COPG1, TUBG2, ENSG00000267321, SERINC3, CD180, PDK2, SPATA2, TSLIG3C, LOC105369558, EVA1A-AS, ENSG00000280166,
GPR108, ENSG00000259555, CAMSAP1, MIR9-1HG, LOC124900364, HMX3, LOC112268270, PELP1, RMC1, RNU1-38P, EFCAB8, OSER1, LOC124900554, ITGA6, RNU6-67P, COL4A2, SH2D2A, AQP3, BFSP2, ISL2, LINC00327, REV1, WEE2-AS1, LOC101928014, DNAJC3,
RBM15, AC026471.1, AL050402.1, CYP2C18, MRFAP1L2, CAVIN3, HMGA1, USB1, AC005008.2, RUNX3, CMPK2, MMRN2, TMEM64, CALU, VNN2, AC008875.1, AC024267.5, KCNJ16, LOC102723341, PIGQ, WDR93, HYAL4, LINC01990, RN7SL3, LINC01144
